microRNA set: DDX46
Species: Homo sapiens
Database: miEAA, NPInter mature

microRNAs (93):
- hsa-miR-10a-3p
- hsa-miR-10b-3p
- hsa-miR-1178-3p
- hsa-miR-1197
- hsa-miR-1226-3p
- hsa-miR-1236-3p
- hsa-miR-1256
- hsa-miR-1264
- hsa-miR-1267
- hsa-miR-1272
- hsa-miR-1276
- hsa-miR-1285-3p
- hsa-miR-1322
- hsa-miR-141-3p
- hsa-miR-142-3p
- hsa-miR-145-3p
- hsa-miR-146a-3p
- hsa-miR-154-3p
- hsa-miR-17-3p
- hsa-miR-186-3p
- hsa-miR-2114-3p
- hsa-miR-2117
- hsa-miR-216b-5p
- hsa-miR-219a-1-3p
- hsa-miR-24-2-5p
- hsa-miR-30a-3p
- hsa-miR-30b-3p
- hsa-miR-30c-1-3p
- hsa-miR-30d-3p
- hsa-miR-30e-3p
- hsa-miR-31-3p
- hsa-miR-3136-5p
- hsa-miR-3163
- hsa-miR-3182
- hsa-miR-3183
- hsa-miR-3198
- hsa-miR-32-3p
- hsa-miR-335-3p
- hsa-miR-338-3p
- hsa-miR-34a-3p
- hsa-miR-362-3p
- hsa-miR-425-3p
- hsa-miR-4257
- hsa-miR-4260
- hsa-miR-4263
- hsa-miR-4277
- hsa-miR-4286
- hsa-miR-4297
- hsa-miR-4309
- hsa-miR-432-3p
- hsa-miR-4326
- hsa-miR-4328
- hsa-miR-433-3p
- hsa-miR-449b-3p
- hsa-miR-486-3p
- hsa-miR-487a-3p
- hsa-miR-493-3p
- hsa-miR-509-3-5p
- hsa-miR-509-3p
- hsa-miR-516a-3p
- hsa-miR-518c-3p
- hsa-miR-518d-3p
- hsa-miR-518e-3p
- hsa-miR-518f-3p
- hsa-miR-519a-3p
- hsa-miR-519b-3p
- hsa-miR-519c-3p
- hsa-miR-520c-3p
- hsa-miR-522-3p
- hsa-miR-523-3p
- hsa-miR-526a-5p
- hsa-miR-545-3p
- hsa-miR-548c-3p
- hsa-miR-548l
- hsa-miR-548n
- hsa-miR-568
- hsa-miR-570-3p
- hsa-miR-571
- hsa-miR-575
- hsa-miR-576-3p
- hsa-miR-590-3p
- hsa-miR-600
- hsa-miR-612
- hsa-miR-624-3p
- hsa-miR-626
- hsa-miR-634
- hsa-miR-653-5p
- hsa-miR-664a-3p
- hsa-miR-670-3p
- hsa-miR-767-3p
- hsa-miR-92a-1-5p
- hsa-miR-942-5p
- hsa-miR-98-5p
